# 16423051-Table3

Organism: Homo sapiens
Source: Harmonizome dataset GeneSigDB Published Gene Signatures
Set type: PubMedID
Association: gene-PubMedID associations by PubMedID of publication reporting gene signature
Measurement: association by data aggregation

Genes (54):
- IL7R (interleukin 7 receptor)
- PPFIBP1 (PPFIB scaffold protein 1)
- TMEM184B (transmembrane protein 184B)
- CXCL2 (C-X-C motif chemokine ligand 2)
- TNFRSF9 (TNF receptor superfamily member 9)
- PTGS2 (prostaglandin-endoperoxide synthase 2)
- CCL3 (C-C motif chemokine ligand 3)
- CXCR4 (C-X-C motif chemokine receptor 4)
- CCL4 (C-C motif chemokine ligand 4)
- INHBA (inhibin subunit beta A)
- TNFRSF4 (TNF receptor superfamily member 4)
- ALCAM (activated leukocyte cell adhesion molecule)
- IL23A (interleukin 23 subunit alpha)
- IL10RA (interleukin 10 receptor subunit alpha)
- IL18R1 (interleukin 18 receptor 1)
- MMP9 (matrix metallopeptidase 9)
- PTGER4 (prostaglandin E receptor 4)
- TNFAIP6 (TNF alpha induced protein 6)
- RELB (RELB proto-oncogene, NF-kB subunit)
- REL (REL proto-oncogene, NF-kB subunit)
- CD83 (CD83 molecule)
- MMP10 (matrix metallopeptidase 10)
- CCL22 (C-C motif chemokine ligand 22)
- COL6A1 (collagen type VI alpha 1 chain)
- IL1B (interleukin 1 beta)
- IL21R (interleukin 21 receptor)
- CXCL8 (C-X-C motif chemokine ligand 8)
- IL6 (interleukin 6)
- VEGFA (vascular endothelial growth factor A)
- AKAP12 (A-kinase anchoring protein 12)
- CD70 (CD70 molecule)
- IL1R1 (interleukin 1 receptor type 1)
- BMAL2 (basic helix-loop-helix ARNT like 2)
- HLA-C (major histocompatibility complex, class I, C)
- IL12B (interleukin 12B)
- CCR7 (C-C motif chemokine receptor 7)
- CD58 (CD58 molecule)
- RHOF (ras homolog family member F, filopodia associated)
- CCL17 (C-C motif chemokine ligand 17)
- CD80 (CD80 molecule)
- HLA-G (major histocompatibility complex, class I, G)
- IL1A (interleukin 1 alpha)
- HLA-F (major histocompatibility complex, class I, F)
- CD40 (CD40 molecule)
- CCL5 (C-C motif chemokine ligand 5)
- ICAM1 (intercellular adhesion molecule 1)
- IL1RN (interleukin 1 receptor antagonist)
- CD207 (CD207 molecule)
- MMP1 (matrix metallopeptidase 1)
- NFKB1 (nuclear factor kappa B subunit 1)
- CXCL1 (C-X-C motif chemokine ligand 1)
- CLDN1 (claudin 1)
- COLEC12 (collectin subfamily member 12)
- LY75 (lymphocyte antigen 75)

Study: PMID:16423051
Link: http://genesigdb.org/genesigdb/signaturedetail.jsp?signatureId=16423051-Table3
